Set: Lung non-small lung cancer BTO:0002553 P005587-I
Species: Homo sapiens
Database: Enrichr library ProteomicsDB 2020
Set type: proteins with high abundance in a cell line or tissue by mass spectrometry
Resource: https://www.proteomicsdb.org/

Genes (248):
GSTM1, SELENOM, CTSB, MANSC1, CRIP2, CAMP, A1BG, S100A2, HSPB6, ARHGAP39, LAMA4, PHF12, AGRN, FGG, SERPINF1, CFH, COPZ2, IGFBP7, LCN2, AHDC1, GTF2IRD1, SERPINA3, ALB, LIPA, HSPG2,
HAPLN1, ELANE, PHF21A, MB, PLXDC2, A2M, BCOR, ADAT1, COL4A1, IGLV4-3, FBLN1, GSTM4, NEBL, IGHG3, BRCA2, ARMC5, IGHA2, SH3D19, SRXN1, ANTXR1, APOC2, CASZ1, LAMC2, FKBP7, NMRK1,
FBP2, AZGP1, HRG, RNASE2, APOC3, CSRP1, SERPINF2, COL18A1, HP, EPC1, SERPINA7, KNG1, CYBRD1, DPYSL3, IGLV3-1, COL14A1, CEP164, ECM1, SELENBP1, NPC2, APOD, AKR1B10, C4BPA, ITGB8, RAB31,
CFB, RGL2, TAGLN, IGKV1-6, ORM1, EML1, FBN1, COL12A1, TTC21B, APOB, SERPIND1, PRDX2, SORBS2, CBFA2T2, KDM6A, TYMP, GC, ITIH2, COL1A1, TNRC6C, APOH, ITIH4, TTR, MAOA, IGHG1,
DYSF, LMCD1, FBXO11, ALDH3A1, KRT5, SREBF2, IGHV3-20, IGHM, SPRR1B, CAT, ACE, IGFBP4, SLC30A6, MYH11, BCAM, HBD, TNC, IGKC, VCAN, PTGIS, COL1A2, HPX, SLC4A1, GPNMB, CAPG,
TPPP, FAAP100, AKR1D1, GCLC, CD163, COL5A1, POLI, KRT16, AKR1C2, ALOX5AP, TACSTD2, ITGB5, PLTP, AFM, BLVRB, HBA2, APOA1, HTRA1, PARVA, ITGA1, MSRB3, CLSTN1, ABCA3, FN1, C5,
COL6A2, PNPLA8, IGHG4, P2RX4, SPAG9, PDLIM2, LMTK2, SIK2, PKP1, TPPP3, ZBTB2, CLEC11A, LATS1, BARD1, POSTN, ALAD, BPGM, LUM, LPP, TNRC18, COL6A3, C9, COBLL1, PSAP, LARP6,
RMDN2, PDLIM3, TNS1, PALLD, FGB, F2, SUSD2, CLEC3B, AMBP, FXYD3, PCOLCE, MRC2, PGM5, TRERF1, STARD13, EFEMP1, EVI5, LYST, CP, TBC1D8, USP40, C1R, KANK2, DDAH2, C3,
NDEL1, REST, SERPINC1, IGHV1-2, FABP5, CLU, LBH, CDH13, PCNX3, KRT14, FBLN2, CDT1, PLXNA2, AZU1, ALDH2, COL5A2, TF, TGFBI, APOE, IGLL5, SORBS3, NAPSA, CLIC3, JCHAIN, CA2,
TPP1, CES1, SOD3, GPC1, BNIP2, KRT6A, HMOX1, SENP6, TPCN1, CTHRC1, KRT13, SERPINA1, CSPP1, CBR1, VASN, EHD2, COL4A2, CD81, IGHA1, HBB, CYB5A, ITIH1, CA1
